Organism: Homo sapiens
Source: DSigDB
Evidence: ChEMBL activity

Targets (1):
- TP53 (tumor protein p53): Potency 15848.9 nM

Compound: Alexidine dihydrochloride
